GO term: pentose metabolic process
Species: Macaca mulatta
Database: Gene Ontology annotations
Description: The chemical reactions and pathways involving a pentose, any monosaccharide with a chain of five carbon atoms in the molecule.
Identifier: GO:0019321
Synonyms: pentose metabolism
Parent terms: is a monosaccharide metabolic process
Child terms with annotated genes: xylulose metabolic process (2); D-ribose metabolic process (3); pentose biosynthetic process (1); pentose catabolic process (3); arabinose metabolic process (2); D-xylose metabolic process (3)
Aspect: biological process
Evidence codes: IBA biological aspect of ancestor

Genes annotated directly (1):
- FGGY (FGGY carbohydrate kinase domain containing): involved in, IBA

Further genes annotated to more specific terms (10):
NUDT5, OTOG, RPIA, RBKS, UXS1, DCXR, XYLB, G6PD, DHDH, OTOGL
